MP_INCREASED_CELLULAR_RESPONSE_TO_RADIATION
Mus musculus, MSigDB 2026.2.Mm, Mammalian Phenotype Ontology

decrease in the dose of radiation required to induce cellular changes or increase in the severity of cellular changes induced by radiation

Exact source: MP:0014818

Members (81):
- Bad (BCL2-associated agonist of cell death)
- Smc1a (structural maintenance of chromosomes 1A)
- Elavl1 (ELAV like RNA binding protein 1)
- Atm (ataxia telangiectasia mutated)
- Cops6 (COP9 signalosome subunit 6)
- Fancd2 (Fanconi anemia, complementation group D2)
- Rnf8 (ring finger protein 8)
- Prap1 (proline-rich acidic protein 1)
- Nbn (nibrin)
- Lig4 (ligase IV, DNA, ATP-dependent)
- Hmgn1 (high mobility group nucleosomal binding domain 1)
- Ptgs1 (prostaglandin-endoperoxide synthase 1)
- Xrcc6 (X-ray repair cross complementing 6)
- Pnp (purine-nucleoside phosphorylase)
- Chd2 (chromodomain helicase DNA binding protein 2)
- Mdc1 (mediator of DNA damage checkpoint 1)
- Pml (promyelocytic leukemia)
- Mcm9 (minichromosome maintenance 9 homologous recombination repair factor)
- Mcm8 (minichromosome maintenance 8 homologous recombination repair factor)
- Trp53 (transformation related protein 53)
- Wee1 (WEE 1 homolog 1 (S. pombe))
- Rnf168 (ring finger protein 168)
- Cdc25a (cell division cycle 25A)
- Rad51 (RAD51 recombinase)
- Tyr (tyrosinase)
- Ddx39b (DEAD box helicase 39b)
- Apex2 (apurinic/apyrimidinic endonuclease 2)
- Akt1 (Akt serine/threonine kinase 1)
- Usp4 (ubiquitin specific peptidase 4)
- Nhej1 (non-homologous end joining factor 1)
- Brca1 (breast cancer 1, early onset)
- Mc1r (melanocortin 1 receptor)
- Apex1 (apurinic/apyrimidinic endonuclease 1)
- Mre11a (MRE11A homolog A, double strand break repair nuclease)
- Xrcc5 (X-ray repair complementing 5)
- Rnf7 (ring finger protein 7)
- Ninj1 (ninjurin 1)
- Zfp768 (zinc finger protein 768)
- Rad9b (RAD9 checkpoint clamp component B)
- Uimc1 (ubiquitin interaction motif containing 1)
- Abraxas1 (BRCA1 A complex subunit)
- Dclre1c (DNA cross-link repair 1C)
- Cradd (CASP2 and RIPK1 domain containing adaptor with death domain)
- Paxip1 (PAX interacting (with transcription-activation domain) protein 1)
- Sirt1 (sirtuin 1)
- Parp14 (poly (ADP-ribose) polymerase family, member 14)
- Eef1a2 (eukaryotic translation elongation factor 1 alpha 2)
- Tigar (Trp53 induced glycolysis regulatory phosphatase)
- Fen1 (flap structure specific endonuclease 1)
- Immt (inner membrane protein, mitochondrial)
- Ang (angiogenin, ribonuclease, RNase A family, 5)
- Rnf126 (ring finger protein 126)
- Mta1 (metastasis associated 1)
- Cyren (cell cycle regulator of NHEJ)
- Swap70 (SWA-70 protein)
- Mxd3 (Max dimerization protein 3)
- Sirt6 (sirtuin 6)
- Rad50 (RAD50 double strand break repair protein)
- Ddias (DNA damage-induced apoptosis suppressor)
- Spindoc (spindlin interactor and repressor of chromatin binding)
- Rad54b (RAD54 homolog B (S. cerevisiae))
- Rad54l (RAD54 like (S. cerevisiae))
- Tsnax (translin-associated factor X)
- Trp73 (transformation related protein 73)
- Trp53bp1 (transformation related protein 53 binding protein 1)
- Ing1 (inhibitor of growth family, member 1)
- Apbb1 (amyloid beta precursor protein binding family B member 1)
- Rif1 (replication timing regulatory factor 1)
- Scai (suppressor of cancer cell invasion)
- Stat6 (signal transducer and activator of transcription 6)
- Sod2 (superoxide dismutase 2, mitochondrial)
- Ercc3 (excision repair cross-complementing rodent repair deficiency, complementation group 3)
- Xrcc2 (X-ray repair complementing 2)
- Cdkn1a (cyclin dependent kinase inhibitor 1A)
- Mdm2 (MDM2 proto-oncogene)
- Xrcc4 (X-ray repair complementing 4)
- Prkdc (protein kinase, DNA activated, catalytic polypeptide)
- Crebbp (CREB binding protein)
- Ccng1 (cyclin G1)
- Mcph1 (microcephaly, primary autosomal recessive 1)
- Parp2 (poly (ADP-ribose) polymerase family, member 2)
